RCOR2 (REST corepressor 2) (part 2 of 3)
Homo sapiens, GTRD 20.06

Method: at least one ChIP-seq meta-cluster of the factor in the promoter, -1000 to +100 bp from the transcription start site

Bound genes, continued:
HPS1 HPS3 HPS4 HPX HRCT1 HRG HS3ST2 HS3ST5 HSD11B1L HSD17B11 HSD17B12 HSD17B14 HSD17B2 HSD17B6 HSD3B7 HSD52 HSDL2 HSF2BP HSF4 HSP90AA1 HSP90AB1 HSPA13 HSPA1A HSPA1B HSPA1L
HSPA6 HSPB9 HSPBAP1 HSPD1 HSPE1 HSPE1-MOB4 HTD2 HTR5A HTRA2 HUNK HYAL2 HYAL3 HYCC2 HYKK HYOU1 ICA1L ICAM1 ICAM4-AS1 ICAM5 ICE2 ICMT ICMT-DT ID2 ID2-AS1 IDE
IDH1 IDH1-AS1 IER2 IER3 IER3IP1 IER5L IFFO1 IFIT3 IFIT5 IFITM2 IFNAR1 IFNGR1 IFNGR2 IFRD1 IFT122 IFT20 IFT38 IFT46 IFT54 IFT56 IFT70B IFT80 IFTAP IGDCC3 IGF2BP1
IGF2BP3 IGFALS IGFBP5 IGFLR1 IGKV6D-41 IGLV1-51 IGSF21 IGSF23 IKBKG IKZF3 IKZF4 IL13RA1 IL18R1 IL1R1 IL1RAP IL40 IL4R IL5 IL6R IL6ST IL9RP4 ILF2 ILK ILRUN ILRUN-AS1
IMMT IMPA1 INAVA INF2 ING1 INHA INHBE INKA2 INKA2-AS1 INO80B INO80B-WBP1 INO80C INPP1 INPP5A INPP5D INPPL1 INSM1 INSM2 INSR INTS10 INTS12 INTS14 INTS4 INTS5 INTS6-AS1
IPO13 IPO4 IPO8 IPO9 IPO9-AS1 IQANK1 IQCE IQCH-AS1 IQCN IQGAP1 IQGAP2 IQSEC1 IRF2 IRF2-DT IRF2BP1 IRF2BPL IRF9 IRS1 IRX3 ISCA2 ISCU ISG15 ISG20 ISG20L2 ISL2
ISLR2 ISM1 ISOC2 IST1 ITCH ITFG2 ITFG2-AS1 ITGA3 ITGA7 ITGA9-AS1 ITGAL ITGB1 ITGB1-DT ITGB1BP1 ITGB2 ITGB3BP ITGB5 ITGB7 ITIH1 ITK ITPKA ITPR1 ITPR1-DT ITPRID2 ITSN1
IVNS1ABP IYD IZUMO4 JADE1 JAG1 JAGN1 JAK1 JAK2 JAK3 JAKMIP2 JAM3 JAML JARID2 JARID2-AS1 JAZF1 JMJD1C JPT1 JPX JSRP1 JUN JUP KANK1 KANK2 KANSL1 KANSL1L
KANSL2 KANSL3 KANTR KAT14 KAT2A KAT8 KAZALD1 KAZALD1-DT KBTBD3 KBTBD6 KBTBD6-DT KCNB1 KCNG3 KCNH6 KCNN4 KCNS1 KCTD1 KCTD14 KCTD18 KCTD2 KCTD20 KCTD21 KCTD21-AS1 KCTD3 KCTD7
KCTD8 KCTD9 KDF1 KDM1A KDM2A KDM2B KDM3A KDM3B KDM4B KDM4C KDM5B KDM6B KDM7A KDM7A-DT KDSR KEAP1 KGD4 KHDRBS3 KHK KHNYN KHSRP KIAA0319 KIAA0319L KIAA0586 KIAA1217
KIAA1328 KIAA1586 KIAA1614 KIAA1671 KIAA1755 KICS2 KIF11 KIF12 KIF13B KIF16B KIF18B KIF21A KIF22 KIF23 KIF23-AS1 KIF24 KIF27 KIF2C KIF3B KIF5B KIFC1 KIFC3 KLB KLC1 KLF10
KLF11 KLF16 KLF4 KLF5 KLHDC10 KLHL11 KLHL20 KLHL24 KLHL25 KLHL36 KLLN KMT2C KMT2E KMT5A KMT5B KNG1 KNL1 KNTC1 KPNA4 KPNA5 KPNA6 KPNA7 KPNB1 KPTN KRAS
KRCC1 KRR1 KRT15 KRT18 KRT18P67 KRT7 KRT7-AS KRT8 KRTAP3-1 KRTAP5-AS1 KRTCAP2 KSR1 KTN1 KXD1 KYNU L2HGDH L3MBTL1 LACTB LACTB2 LACTB2-AS1 LAD1 LAMC1 LAMP1 LAMTOR1 LAMTOR2
LAMTOR4 LAMTOR5 LAMTOR5-AS1 LAP3 LAPTM4B LARGE1 LARP1 LASP1 LATS2 LBX2-AS1 LCK LCMT1 LCN8 LCORL LDAH LDB1 LDHA LDHBP1 LDLR LDLRAP1 LEMD2 LEMD3 LEPR LEPROT LFNG
LGALS1 LGALS2 LGALS3BP LGALS8 LGR4 LGR5 LHFPL3-AS1 LHFPL5 LHX3 LIG1 LIG3 LILRB3 LIMA1 LIMCH1 LIMD1 LIMD2 LIMK2 LIN28B LIN37 LIN54 LINC-PINT LINC00052 LINC00112 LINC00216 LINC00240
LINC00242 LINC00324 LINC00327 LINC00397 LINC00479 LINC00616 LINC00680 LINC00682 LINC00845 LINC00853 LINC00857 LINC00862 LINC00863 LINC00870 LINC00881 LINC00886 LINC00921 LINC00926 LINC00929 LINC00933 LINC00957 LINC01011 LINC01012 LINC01089 LINC01091
LINC01101 LINC01124 LINC01126 LINC01128 LINC01144 LINC01191 LINC01234 LINC01273 LINC01275 LINC01285 LINC01291 LINC01293 LINC01322 LINC01348 LINC01409 LINC01426 LINC01431 LINC01441 LINC01465 LINC01484 LINC01485 LINC01495 LINC01503 LINC01549 LINC01558
LINC01562 LINC01600 LINC01607 LINC01619 LINC01623 LINC01671 LINC01679 LINC01767 LINC01775 LINC01820 LINC01843 LINC01844 LINC01852 LINC01909 LINC01968 LINC01973 LINC01978 LINC02015 LINC02028 LINC02068 LINC02093 LINC02166 LINC02168 LINC02243 LINC02324
LINC02325 LINC02331 LINC02363 LINC02410 LINC02418 LINC02453 LINC02454 LINC02499 LINC02532 LINC02537 LINC02541 LINC02542 LINC02593 LINC02611 LINC02614 LINC02615 LINC02709 LINC02733 LINC02764 LINC02777 LINC02846 LINC02889 LINC02950 LINC02965 LINC02971
LINC02980 LINC02981 LINC02983 LINC02985 LINC03009 LINC03011 LINC03041 LINC03050 LINC03064 LINC03065 LINC03146 LINC03227 LINC03235 LINGO1-AS1 LIPA LIPG LIPT1 LITAF LLGL2 LMAN1L LMBR1 LMBRD1 LMCD1 LMNB1 LMNB1-DT
LMNB2 LMNTD2 LMO2 LMO7 LMTK2 LMTK3 LNC-LBCS LNCATV LNCTAM34A LNP1 LNPK LOC100128362 LOC100130612 LOC100131496 LOC100288208 LOC100288637 LOC100422188 LOC100505942 LOC100505985 LOC100507250 LOC100652967 LOC100996437 LOC101926907 LOC101927377 LOC101927572
LOC101927608 LOC101928565 LOC101928596 LOC101928796 LOC101929566 LOC101929609 LOC102467226 LOC102723324 LOC102723834 LOC102724877 LOC105274304 LOC105369167 LOC105369187 LOC105369329 LOC105371240 LOC105371574 LOC105371773 LOC105372165 LOC105372988 LOC105374308 LOC105375781 LOC105376060 LOC105376292 LOC105376588 LOC105377261
LOC105377329 LOC105379109 LOC107984851 LOC107986453 LOC124900202 LOC124900227 LOC124900275 LOC124900316 LOC124900322 LOC124900339 LOC124900375 LOC124900380 LOC124900400 LOC124900476 LOC124900528 LOC124901355 LOC124902995 LOC124903031 LOC124903567 LOC124903667 LOC124904048 LOC124904072 LOC124904152 LOC124904154 LOC124904242
LOC124904522 LOC124904686 LOC124904890 LOC124905119 LOC124905134 LOC124906148 LOC124906194 LOC124909425 LOC127814295 LOC283683 LOC284788 LOC642474 LOH12CR2 LONP2 LOX LOXL4 LPAR6 LPCAT3 LPCAT4 LPGAT1 LPGAT1-AS1 LPIN1 LPIN2 LPIN3 LPP-AS2
LRBA LRIG1 LRMDA LRP10 LRP2BP LRP4-AS1 LRP5 LRP6 LRRC1 LRRC23 LRRC27 LRRC28 LRRC34 LRRC37A3 LRRC37A5P LRRC37B LRRC40 LRRC41 LRRC49 LRRC53 LRRC58 LRRC59 LRRC75B LRRC8C LRRC8C-DT
LRRC8D LRRC8E LRRC9 LRRCC1 LRRD1 LRRFIP2 LRSAM1 LSAMP LSM12 LSM2 LSM4 LSM5 LSP1 LSR LTAP1 LTBP1 LTBP3 LTBP4 LTO1 LUC7L LUC7L2 LUC7L3 LUCAT1 LYPLA2 LYRM1
LYSMD1 LYZ LZTS2 MAB21L3 MAB21L4 MACF1 MACROH2A2 MAD1L1 MAD2L1BP MADCAM1 MAEA MAF MAFG MAFK MAG MAGOH MAGOH-DT MAHAC MAIP1 MALAT1 MALSU1 MAMDC2 MAML3 MAN1B1 MAN2A1
MAN2C1 MANEAL MAP1LC3A MAP1LC3B MAP1S MAP2K1 MAP2K3 MAP2K4 MAP2K5 MAP2K5-DT MAP2K6 MAP3K13 MAP3K15 MAP3K3 MAP3K8 MAP4K3 MAP4K3-DT MAP4K5 MAP7D1 MAPDA MAPK13 MAPK14 MAPK1IP1L MAPK3 MAPK6
MAPK6-DT MAPK8IP2 MAPKAPK3 MAPKBP1 MAPRE1 MAPRE2 MARCHF3 MARCHF4 MARCHF7 MARCHF8 MARCHF9 MARS1 MARVELD2 MASP1 MAST2 MAST3 MAST4 MASTL MAT1A MATCAP1 MATCAP2 MATR3 MAZ MB MBD2
MBD4 MBL2 MBLAC1 MBLAC2 MBNL1 MBNL3 MBP MBTPS2 MC1R MC2R MCAM MCAT MCC MCCC1 MCL1 MCM2 MCM6 MCM8 MCM8-AS1 MCM9 MCMBP MCRIP2 MDH1 MDM2 MDM4
MDP1 MECR MED12 MED16 MED17 MED18 MED22 MED23 MED24 MED30 MED4 MEGF8 MEGF9 MEIS1 MELTF MERTK MEST METAP1 Metazoa_SRP METRN METTL14 METTL14-DT METTL15 METTL21A METTL22
METTL24 METTL25B METTL26 METTL2A METTL3 METTL9 MEX3C MEX3D MFAP2 MFAP4 MFF MFF-DT MFGE8 MFNG MFSD12 MFSD2A MFSD8 MGAT4B MGAT5 MGC12916 MGME1 MGP MGRN1 MGST3 MIA2
MIB1 MICA MICAL3 MICB MICOS10 MIDEAS MIEN1 MIER1 MIGA2 MILIP MINCR MINDY1 MINDY2 MINDY2-DT MINPP1 MIPEPP3 MIR1180 MIR1302-3 MIR153-1 MIR1538 MIR191 MIR194-2HG MIR22HG MIR300 MIR3131
MIR3142HG MIR3143 MIR3176 MIR3180-4 MIR3180-5 MIR3181 MIR3189 MIR320A MIR3678 MIR375 MIR378D2HG MIR3913-1 MIR3975 MIR3976HG MIR3977 MIR4309 MIR4425 MIR4437 MIR4470 MIR4497 MIR4500HG MIR4519 MIR4522 MIR4525 MIR4638
MIR4664 MIR4692 MIR4716 MIR4727 MIR4734 MIR4754 MIR4999 MIR5091 MIR5093 MIR5197 MIR548AA2 MIR548AW MIR548H2 MIR549A MIR5591 MIR5695 MIR5696 MIR5707 MIR5708 MIR6081 MIR6089 MIR618 MIR638 MIR641 MIR6720
MIR6790 MIR7-3 MIR7-3HG MIR7159 MIR762HG MIR7973-1 MIR7973-2 MIR9-3HG MIRLET7I MIRLET7IHG MISFA MIX23 MIXL1 MKNK2 MKRN2 MLH3 MLLT1 MLLT3 MLST8 MMACHC MMD MMP15 MMP16 MMS19 MN1
MNAT1 MND1 MNS1 MOB1A MOB4 MOGAT1 MOGAT2 MOGAT3 MORC3 MORF4L1 MORF4L2 MOSPD3 MPG MPHOSPH6 MPHOSPH9 MPP1 MPPE1 MPST MPZL3 MRAS MRFAP1 MRFAP1L1 MRFAP1L2 MRGBP MRGPRG-AS1
MRM1 MRO MRPL11 MRPL16 MRPL17 MRPL19 MRPL3 MRPL33 MRPL34 MRPL35 MRPL38 MRPL4 MRPL42 MRPL44 MRPL45 MRPL46 MRPL49 MRPL51 MRPL54 MRPL58 MRPS10 MRPS14 MRPS15 MRPS17 MRPS2
MRPS21 MRPS22 MRPS23 MRPS28 MRPS31 MRPS31P5 MRRF MSANTD2 MSANTD2-AS1 MSANTD3 MSH5 MSH5-SAPCD1 MSI2 MSMP MST1R MSTO1 MT1G MT2A MT3 MTCL2 MTCO3P47 MTDH MTERF1 MTERF3 MTERF4
MTF1 MTF2 MTFP1 MTFR1L MTG1 MTHFD1L MTHFD2 MTHFSD MTIF2 MTIF3 MTM1 MTMR12 MTMR9LP MTOR MTR MTRES1 MTSS1 MTTP MUC12-AS1 MVB12A MVB12B MVK MVP MX2 MXI1
MXRA7 MXRA8 MYADM MYBL2 MYBPC1 MYC MYCBP MYCBP2 MYDGF MYEOV MYH11 MYH9 MYH9-DT MYL11 MYL12A MYL6 MYLIP MYO15A MYO18A MYO19 MYO1B MYO1B-AS1 MYO1C MYO7A MYO9B
MYOM1 MYPOP MYRF MYRFL MYSM1 MYT1L MZB1 MZT2B N4BP1 N4BP2L1 N4BP2L2 NAA20 NAA30 NAA40 NAA80 NAB1 NAB2 NACA4P NACAD NACC1 NACC2 NADK2 NAE1 NAGLU NAGPA-AS1
NANP NAP1L1 NAPA NARF NARF-AS2 NAT8 NATD1 NAV2 NBEAL1 NBEAL2 NBPF19 NBR1 NCAPD2 NCAPG NCAPG2 NCBP1 NCBP2-AS1 NCBP3 NCDN NCEH1 NCOA3 NCOA4 NCOA6 NCOA7 NCOR1
NCOR2 NCR3LG1 NDE1 NDEL1 NDFIP1 NDOR1 NDRG1 NDRG2 NDRG3 NDRG4 NDST1 NDST3 NDUFA3 NDUFA5 NDUFA6 NDUFA6-DT NDUFAB1 NDUFAF1 NDUFAF3 NDUFAF4 NDUFAF5 NDUFB3 NDUFB4 NDUFB7 NDUFB9
NDUFC2 NDUFC2-KCTD14 NDUFS1 NDUFS4 NDUFS7 NDUFV2-AS1 NDUFV3 NEAT1 NEBL NECAB2 NECAB3 NECAP1 NECAP2 NECTIN1 NECTIN2 NEDD1 NEDD4 NEDD4L NEDD9 NEIL1 NEIL3 NEK1 NEK11 NEK2 NEK3
NEK4 NEK6 NEK7 NEK8 NELFA NELFCD NELFE NEMF NEMP1 NEMP2 NEMP2-DT NET1 NEU1 NEU4 NEURL1 NEURL2 NEXN NF2 NFAT5 NFATC3 NFATC4 NFE2 NFE2L1 NFE2L2 NFIA
NFIB NFIB-AS1 NFIC NFKB2 NFKBIA NFKBIL1 NFKBIZ NFX1 NFXL1 NFYA NFYC NGDN NGEF NGRN NHEJ1 NHERF2 NHLRC1 NHLRC3 NHSL1 NHSL3 NICN1 NID1 NINJ1 NIP7 NIPAL3
NIPSNAP1 NIPSNAP2 NIT2 NKAIN1 NKAPP1 NKD1 NKIRAS2 NKPD1 NKTR NLE1 NLK NLN NLRC4 NLRP14 NLRX1 NME1 NME1-NME2 NME4 NME6 NMRAL2P NMRK1 NMT1 NNT NOC3L NODAL
NOL10 NOL11 NOL12 NOL3 NOL4 NOL4L NOL4L-AS1 NOL7 NOL9 NOLC1 NOMO1 NOMO2 NOMO3 NOP10 NOP16 NOP56 NORAD NOS3 NOSIP NOX4 NOXA1 NOXO1 NPC2 NPDC1 NPEPPSP1
NPHP1 NPM3 NPPA NPPA-AS1 NPPB NPSR1-AS1 NQO1 NQO1-AS1 NQO1-DT NQO2 NQO2-AS1 NR0B2 NR1D1 NR1H2 NR1H3 NR1I3 NR2C2AP NR2F1 NR2F6 NR3C1 NR4A1 NR6A1 NRBP1 NRCAM NRDE2
NREP NRIP1 NRL NRP1 NRP2 NRSN2 NRXN3 NSD3 NSL1 NSMCE1 NSMCE1-DT NSMCE2 NSUN3 NSUN4 NSUN5 NSUN6 NT5C2 NTMT1 NTNG1 NTRK3 NUBPL NUCKS1 NUCLEOLIN NUDC NUDT3
NUDT6 NUDT7 NUDT8 NUDT9 NUF2 NUMA1 NUP107 NUP153 NUP205 NUP214 NUP43 NUP50 NUP50-DT NUP58 NUP85 NUP93 NUSAP1 NUTM1 NUTM2A-AS1 NVL NXF1 NXN NXPH3 NYAP1 NYAP2
OAF OARD1 OAT OAZ1 OBI1 OBSL1 ODAD4 OGDHL OGFOD2 OGFR-AS1 OGG1 OGT OIP5 OLFM1 OMA1 OPA1 OPA3 OPN3 OPRL1 OPTC OPTN OR2F1 OR7A5 OR7E14P ORAI1
ORC5 ORM1 ORMDL1 ORMDL3 OS9 OSBP2 OSBPL10 OSBPL3 OSBPL6 OSBPL8 OSER1 OSER1-DT OSGEPL1 OSGEPL1-AS1 OSGIN1 OSMR OTOP2 OTUB1 OTUD3 OTUD6B OTUD6B-AS1 OTUD7A OTULIN OTULIN-DT OVOL2
OXSR1 P2RX6 P2RX7 P2RY6 P2RY8 P3H2 P3H2-AS1 P3H3 P4HA1 P4HB PACRG PACSIN2 PADI2 PAFAH1B1 PAFAH1B3 PAFAH2 PAH PAIP2B PAK4 PALM PALM2 PANK2 PAOX PAQR4 PAQR7
PAQR9 PAQR9-AS1 PARD6A PARD6B PARG PARN PARP16 PARP2 PART1 PASK PATL1 PAWR PAXBP1-AS1 PBK PBLD PBX1 PBX3 PC PCAT19 PCBD2 PCBP1-AS1 PCCB PCDH7 PCDH9 PCED1B
PCF11 PCGF2 PCGF3-AS1 PCGF5 PCID2 PCK1 PCLAF PCM1 PCMT1 PCSK1 PCSK1N PCSK2 PCSK4 PCSK6 PCSK9 PCTP PCYT1A PDCD10 PDCD6 PDCD6IPP2 PDCD7 PDE11A PDE2A PDE2A-AS1 PDE4A
PDE4C PDE4DIPP6 PDE6D PDE8A PDE9A PDGFRB PDIA5 PDK1 PDK2 PDK4 PDLIM1 PDLIM2 PDLIM7 PDP1 PDPR PDRG1 PDS5A PDSS1 PDSS2 PDXDC1 PDXK PDXP PDZD9 PDZK1 PDZK1IP1
PDZRN4 PEAK3 PEBP1 PEBP4 PECR PEF1 PELATON PELI1 PELI2 PER1 PER2 PET117 PEX11A PEX14 PEX3 PEX5 PFDN4 PFKFB2 PFKFB4 PFN1 PGAM5 PGAP2 PGBD1 PGBD5 PGK1
PGLS-DT PGLYRP2 PGM1 PGPEP1 PGRMC2 PHB2 PHC2 PHC3 PHF1 PHF11 PHF12 PHF19 PHF20 PHF8 PHGDH PHKB PHKG2 PHLDA1 PHLDA3 PHLDB2 PHOSPHO1 PHYH PHYHD1 PHYHIP PHYKPL
PI4K2A PI4K2B PI4KA PIAS1 PIAS2 PIAS3 PICALM PICK1 PIDD1 PIERCE1 PIERCE2 PIF1 PIGB PIGBOS1 PIGL PIGP PIGQ PIGT PIGW PIH1D1 PIK3IP1 PIK3R1 PIK3R2 PIKFYVE PIM1
PIMREG PIN1 PIN4 PINK1 PINX1 PIP4P1 PIP5K1A PIP5K1B PIP5KL1 PIPOX PITHD1 PITPNA PITPNC1 PITX2 PITX3 PIWIL2 PJA2 PKD1 PKD1L2 PKD1P6 PKIG PKLR PKM PKMYT1 PKN1
PKP3 PKP4 PLA2G4D PLA2G4E-AS1 PLA2G6 PLAC1 PLAGL2 PLCB3 PLCD4 PLCH1 PLCXD1 PLCXD2 PLD1 PLD6 PLEC PLEKHA3 PLEKHA5 PLEKHA6 PLEKHA8 PLEKHA8P1 PLEKHB1 PLEKHB2 PLEKHD1 PLEKHF2 PLEKHG2
PLEKHG3 PLEKHG4B PLEKHG6 PLEKHH2 PLEKHJ1 PLEKHM1 PLEKHM3 PLG PLIN3 PLLP PLOD1 PLOD3 PLPP1 PLPP4 PLPP5 PLPP6 PLPPR1 PLS1 PLSCR1 PLXDC1 PLXNB1 PLXNC1 PLXND1 PMEL PMPCB
PMS1 PMS2 PMS2CL PMVK PNISR PNKD PNKP PNPLA2 PNPLA4 PNPLA6 PNPLA7 PNPT1 PNRC1 POC1A POC5 PODXL2 POFUT3 POGK POGLUT2 POGLUT3 POGZ POLD4 POLDIP3 POLE POLE2
POLE3 POLG POLG-DT POLH POLI POLN POLQ POLR1E POLR1G POLR1H POLR1HASP POLR2B POLR2C POLR2D POLR2I POLR2J POLR2J4 POLR2M POLR3C POLR3D POLR3E POLR3G POLR3K PON2 POR
PORCN POT1 POU2AF1 POU2F2 POU6F1 PPA2 PPAN PPAN-P2RY11 PPARA PPARGC1A PPCDC PPFIA3 PPFIBP2 PPHLN1 PPIA PPIB PPIG PPIH PPIL6 PPM1B PPM1D PPM1H PPM1K PPM1K-DT PPM1N
PPP1CA PPP1CB PPP1CC PPP1R13L PPP1R21 PPP1R36 PPP1R37 PPP1R3C PPP1R3D PPP1R3E PPP1R7 PPP1R8 PPP1R9A PPP1R9A-AS1 PPP1R9B PPP2CB PPP2R1A PPP2R1B PPP2R3B PPP2R3C PPP2R5A PPP2R5C PPP3CB PPP3CB-AS1 PPP4R1
PPP4R3A PPP5C PPP5D1P PPP6C PPP6R1 PPP6R2 PPRC1 PRCD PRCP PRDM10 PRDX1 PRDX6 PREX1 PRH1 PRH1-PRR4 PRIM1 PRIM2 PRIMPOL PRKAA1 PRKAB2 PRKACA PRKAR1A PRKCA PRKCD PRKCZ
PRKD2 PRKG1-AS1 PRKRIP1 PRLR PRM3 PRMT1 PRMT2IP PRMT5 PRMT5-DT PRMT7 PRODH2 PRORP PROSER1 PROSER2 PROX1 PROX1-AS1 PRPF4 PRPF40A PRPF40B PRPF6 PRPSAP2 PRR11 PRR15L PRR3 PRR4
PRR5 PRR7 PRRC1 PRRC2A PRRG2 PRRT1B PRRT3-AS1 PRSS36 PRTG PRXL2C PSAP PSD2-AS1 PSD4 PSEN1 PSMA3-AS1 PSMA5 PSMB2 PSMB3 PSMB5 PSMB7 PSMB9 PSMC2 PSMC3 PSMC4 PSMD1
PSMD11 PSMD12 PSMD14 PSMD14-DT PSMD3 PSMD4 PSMD5 PSMD6 PSMD7 PSMD7-DT PSMD8 PSMD9 PSME2 PSME2P3 PSME3IP1 PSMF1 PSMG2 PSMG4 PSORS1C1 PSPH PSRC1 PSTK PSTPIP1 PTAR1 PTBP3
PTCD1 PTCH1 PTDSS1 PTDSS2 PTEN PTGDR2 PTGER4 PTGES2 PTGES2-DT PTGES3 PTGES3L PTGES3L-AARSD1 PTGR2 PTK2 PTK6 PTK7 PTMA PTOV1 PTP4A1 PTP4A2 PTPA PTPN1 PTPN11 PTPN23 PTPN23-DT
PTPN3 PTPN4 PTPRA PTPRG-AS1 PTPRK PTPRM PTPRN PTPRS PTPRU PTRH1 PTS PUDP PUM1 PUM2 PUS1 PUS10 PWP1 PWWP2A PWWP3A PXK PXMP2 PXN PXT1 PXYLP1 PYCR1
PYGL PYGM PYGO2 PYM1 QDPR QKI QPCTL QRICH1 QTGAL QTRT2 R3HDML-AS1 RAB10 RAB11A RAB11B RAB11FIP1 RAB11FIP3 RAB11FIP5 RAB13 RAB14 RAB17 RAB17-DT RAB18 RAB1A RAB26 RAB27A
RAB29 RAB2B RAB30 RAB30-DT RAB31 RAB33B RAB37 RAB39A RAB39B RAB3B RAB3C RAB3IL1 RAB42 RAB4B RAB5B RAB5IF RAB6A RABEP1 RABEPK RABGAP1L RABGAP1L-DT RABGEF1 RABGGTA RABL2B RABL3
RAC1 RAD18 RAD21 RAD23A RAD51AP1 RAD51C RAD52 RAD54L RAD9A RAD9B RAF1 RAG2 RAI1 RAI14 RALB RALGAPA1 RAMP2 RAN RANBP2 RANBP3 RANBP3-DT RANBP6 RANBP9 RANGAP1 RANGRF
RAP1A RAP1GAP RAP1GDS1 RAP2A RAP2B RAP2C RAPGEF1 RAPGEF3 RARA RARB RARS1 RASA1 RASAL2 RASAL2-AS1 RASGEF1B RASGRF1 RASGRF2 RASSF3 RASSF3-AS1 RASSF4 RASSF5 RASSF7 RAVER1 RAVER2 RBAK
RBAK-RBAKDN RBBP5 RBBP6 RBBP8 RBCK1 RBFOX2 RBIS RBKS RBL1 RBM14 RBM14-RBM4 RBM15 RBM15B RBM17 RBM23 RBM25 RBM27 RBM27-POU4F3 RBM4 RBM42 RBM45 RBM4B RBM5 RBPJ RBPMS-AS1
RBSN RC3H2 RCAN1 RCC1 RCC1L RCL1 RCN1 RCOR3 RDH10 RDH13 REEP3 REEP5 REEP6 RELA RELB RELL1 REPIN1 REPS1 RER1 RERE RESF1 RESP18 RETREG2 RETSAT REV1
REX1BD REXO1 REXO4 REXO5 RFC1 RFC2 RFK RFX2 RGL1 RGMB RGMB-AS1 RGN RGR RGS14 RGS19 RGS3 RGS5 RGS6 RHBDF1 RHBDF2 RHEB RHEX RHOB RHOBTB2 RHOBTB3
RHOF RHOT1 RHPN2 RIC8B RILP RIN1 RIN2 RIN3 RIOK2 RIOX1 RIPK1 RIPOR1 RIPOR2 RITA1 RMC1 RMDN2 RMI2 RMND5A RMP24 RN7SK RN7SKP130 RN7SKP169 RN7SKP175 RN7SKP276 RN7SL1
RN7SL2 RN7SL3 RN7SL346P RN7SL353P RN7SL635P RN7SL782P RN7SL788P RN7SL832P RNA5SP237 RNA5SP456 RNA5SP477 RNA5SP48 RNA5SP60 RNASE11 RNASE2 RNASE4 RNASEH2B RND1 RND2 RND3 RNF10 RNF11 RNF111 RNF114 RNF115
RNF121 RNF125 RNF13 RNF130 RNF139 RNF139-DT RNF14 RNF144B RNF146 RNF149 RNF166 RNF168 RNF183 RNF185 RNF186 RNF19A RNF19B RNF207 RNF215 RNF216 RNF216P1 RNF220 RNF24 RNF25 RNF38
RNF39 RNF43 RNF7 RNFT1-DT RNFT2 RNGTT RNU1-6P RNU11 RNU2-63P RNU4-1 RNU4-2 RNU5A-1 RNU5B-1 RNU5E-1 RNU5E-6P RNU5F-1 RNU6-1025P RNU6-1106P RNU6-1191P RNU6-1195P RNU6-1290P RNU6-1301P RNU6-1304P RNU6-2 RNU6-237P
RNU6-285P RNU6-323P RNU6-369P RNU6-563P RNU6-599P RNU6-645P RNU6-678P RNU6-693P RNU6-728P RNU6-745P RNU6-813P RNU6-874P RNU6-880P RNU6-9 RNU6-92P RNU6-992P RNU7-1 RNVU1-14 RNVU1-2 RNVU1-28 RNVU1-3 RNVU1-31 RNY3 RNY4P10 ROBO2
ROBO3 ROBO4 ROCK2 RORC RP9 RPA1 RPE RPGRIP1L RPH3AL RPL11 RPL12 RPL12P3 RPL13 RPL13A RPL14P3 RPL18 RPL19 RPL21P25 RPL22L1 RPL22P19 RPL23 RPL23A RPL23AP21 RPL23AP42 RPL23AP82
RPL24 RPL26 RPL27 RPL31 RPL31P23 RPL32 RPL34 RPL34-DT RPL35AP17 RPL36 RPL36AP41 RPL38 RPL4P6 RPL6 RPL7 RPL7A RPL7L1P8 RPL9 RPL9P12 RPL9P14 RPN1 RPN2 RPP14 RPP21 RPPH1
RPRD1B RPS10P1 RPS10P5 RPS14 RPS15 RPS15A RPS17 RPS18 RPS2 RPS20P28 RPS20P29 RPS24 RPS26P45 RPS27 RPS27P26 RPS29 RPS2P37 RPS2P57 RPS3A RPS3AP7 RPS5 RPS6 RPS6KB1 RPS6KB2 RPS6KC1
RPS6KL1 RPS7 RPS8P1 RPSA RPSAP1 RPSAP54 RPTOR RRAGA RRBP1 RREB1 RRM2 RRN3 RRP1 RRP12 RRP1B RRP8 RRS1 RRS1-DT RSBN1L RSF1 RSPH1 RSPH1-DT RSPH3 RSPO2 RSPRY1
RSRC1 RSRC2 RSRP1 RTBDN RTBDN-AS1 RTCA RTF1 RTKN RTN1 RTN2 RTN4 RUFY1 RUFY3 RUMY1 RUNDC1 RUNDC3A RUNX1T1 RWDD3 RWDD3-DT RXRB RXYLT1 S100A1 S100A11 S100A13 S100A2
S100A4 S100P S100PBP S1PR4 S1PR5 SAAL1 SAC3D1 SACK1D SACK1G SACK1H SACM1L SAE1 SAFB2 SALL1 SAMD10 SAMD14 SAMD4A SAMD4B SAMD8 SAMM50 SANBR SAP18 SAR1A SARDH SARM1
SARS2 SART3 SATB1 SATB2 SATB2-AS1 SAXO1 SAXO6 SBDS SBF2 SBNO1 SBNO2 SCAF1 SCAF11 SCAF4 SCAI SCAMP1 SCAMP1-AS1 SCAMP5 SCAND1 SCAP SCAPER SCARA3 SCARB1 SCARNA16 SCARNA17
SCAT8 SCCPDH SCD SCFD1 SCG5 SCGN SCHIP1 SCIRT SCLY SCMH1 SCML1 SCN1A SCN3A SCN4B SCN8A SCNN1A SCNN1D SCO2 SCOC SCP2 SCRN1 SCRN2 SCRT1 SCTR-AS1 SCUBE1
SCYL1 SDAD1 SDC1 SDC2 SDC4 SDCBP2-AS1 SDE2 SDHAF3 SDHAP1 SDHAP2 SDHAP3 SDHC SDK1-AS1 SDK2 SEC11C SEC13 SEC14L1 SEC1P SEC22B SEC22C SEC23A SEC23IP SEC24A SEC24B SEC24B-AS1
SEC24C SEC31A SEC61A2 SECISBP2 SECTM1 SEH1L SEL1L3 SELENOM SELENOOLP SELENOP SELENOT SEM1 SEMA3C SEMA3G SEMA4B SEMA4C SEMA6A SEMA6D SEPHS1 SEPHS2 SEPTIN10 SEPTIN11 SEPTIN12 SEPTIN2 SEPTIN4-AS1
SEPTIN5 SEPTIN7P1 SEPTIN7P2 SEPTIN8 SEPTIN9 SEPTIN9-DT SERAC1 SERGEF SERP1 SERPINA1 SERPINA10 SERPINA11 SERPINA12 SERPINA4 SERPINA5 SERPINA7 SERPINB6 SERPINB8 SERPINB9 SERPIND1 SERPINE1 SERPINF1 SERPINI1 SERTAD3 SERTAD3-AS1
SESN1 SETD1A SETD5 SETD9 SETDB2 SEZ6 SEZ6L2 SF3A1 SF3A2 SF3A3 SF3B6 SFI1 SFN SFPQ SFR1 SFSWAP SFT2D1 SFXN3 SFXN4 SGK1 SGMS1 SGPL1 SGSM1 SGSM3 SGTA
SH2B1 SH2D5 SH2D6 SH3BGR SH3BGRL2 SH3BGRL3 SH3BP2 SH3BP4 SH3D19 SH3GL1 SH3GLB1 SH3KBP1 SH3PXD2A SH3PXD2B SH3RF1 SH3RF2 SH3TC1 SH3YL1 SHANK2 SHBG SHC2 SHD SHF SHFL SHISA5
SHLD1 SHOC2 SHPRH SIGMAR1 SIKE1 SIL1 SINHCAF SIPA1L3 SIRAL2 SIRPA SIRT1 SIRT2 SIRT6 SKAP2 SKIC2 SKIC8 SKIDA1 SKOR1 SLAIN2 SLC11A2 SLC12A1 SLC12A4 SLC12A6 SLC13A3 SLC13A5
SLC16A13 SLC16A3 SLC16A5 SLC17A2 SLC17A6 SLC18B1 SLC19A1 SLC1A4 SLC20A1 SLC22A11 SLC22A23 SLC22A4 SLC23A1 SLC23A2 SLC24A1 SLC25A1 SLC25A10 SLC25A13 SLC25A15 SLC25A16 SLC25A19 SLC25A20 SLC25A23 SLC25A25 SLC25A29
SLC25A30 SLC25A35 SLC25A36 SLC25A37 SLC25A38 SLC25A39 SLC25A40 SLC25A42 SLC25A45 SLC25A47 SLC25A51 SLC25A6P6 SLC26A1 SLC26A10P SLC26A6 SLC27A2 SLC27A4 SLC27A5 SLC28A1 SLC29A1 SLC29A2 SLC29A3 SLC2A1 SLC2A1-DT SLC2A11
SLC2A4 SLC2A4RG SLC2A9 SLC2A9-AS1 SLC30A6 SLC34A1 SLC35A3 SLC35A5 SLC35B1 SLC35C1 SLC35D1 SLC35D2 SLC35D4 SLC35F2 SLC35F5 SLC36A1 SLC37A4 SLC38A10 SLC38A11 SLC38A2 SLC38A2-AS1 SLC38A4-AS1 SLC38A6 SLC38A7 SLC38A9
SLC39A1 SLC39A11 SLC39A3 SLC39A7 SLC39A8 SLC3A2 SLC40A1 SLC41A3 SLC43A1 SLC44A1 SLC44A3-AS1 SLC44A4 SLC45A4 SLC46A1 SLC47A1 SLC49A4 SLC4A1 SLC4A7 SLC50A1 SLC51A SLC51B SLC52A3 SLC60A1 SLC60A2 SLC60A2-DT
SLC67A1-AS SLC67A2 SLC6A12 SLC6A6 SLC71A3P SLC7A1 SLC7A2 SLC7A5 SLC7A6 SLC7A6OS SLC7A7 SLC9A1 SLC9A5 SLC9A7 SLC9A8 SLCO2A1 SLCO2B1 SLCO4A1 SLCO4A1-AS1 SLF2 SLFN12 SLIRP SLMAP SLTM SMAD1
SMAD3 SMAD3-AS1 SMAD6 SMAD7 SMARCAD1 SMARCAD1-DT SMARCAL1 SMARCC2 SMARCD2 SMC3 SMC4 SMCHD1 SMCO4 SMG1 SMG1P1 SMG1P3 SMG6 SMG7 SMG7-AS1 SMG8 SMIM12 SMIM13 SMIM14 SMIM14-DT SMIM20
SMIM24 SMIM45 SMN2 SMOX SMPD2 SMPD3 SMPD4 SMU1 SMURF1 SMYD4 SNAP25-AS1 SNAP29 SNAPC1 SNAPC3 SNHG1 SNHG11 SNHG16 SNHG17 SNHG19 SNHG20 SNHG26 SNHG3 SNHG32 SNHG5 SNHG7
SNHG8 SNIP1 SNORA13 SNORA21 SNORA24 SNORA61 SNORA74 SNORA74C-1 SNORA78 SNORD121B SNORD13 SNORD25 SNORD26 SNORD27 SNORD42B SNORD48 SNORD50B SNORD51 SNORD60 snoZ196 SNPH SNRNP25 SNRNP27 SNRNP35 SNRPB
SNRPB2 SNRPC SNRPD1 SNRPD2 SNRPD3 SNRPE SNRPG SNRPGP20 SNTB1-AS2 SNU13 SNUPN SNX10 SNX14 SNX15 SNX19 SNX21 SNX22 SNX25 SNX27 SNX29 SNX30 SNX30-DT SNX31 SNX4 SNX5
SOCS1 SOCS3 SOCS4 SOCS5 SOCS7 SOD1 SOD2 SON SORBS1 SORBS2 SORBS2-AS1 SORBS3 SORD2P SORL1 SORT1 SOS1 SOWAHC SOX6 SOX9-AS1 SP100 SP110 SP5 SP6 SP7 SPACA9
SPAG1 SPAG16 SPAG4 SPAG9 SPAST SPATA1 SPATA12 SPATA13 SPATA2 SPATA20 SPATA24 SPATS2 SPATS2L SPC24 SPC25 SPCS1 SPCS2 SPECC1L SPECC1L-ADORA2A SPEN SPG21 SPHK1 SPHK2 SPIDR SPIRE2
SPMAP2 SPMIP6 SPNS1 SPOCD1 SPOCK2 SPON2 SPOP SPOPL SPPL2A SPRED1 SPRED2 SPRING1 SPRY1 SPRY4 SPRYD7 SPSB3 SPTBN1 SPTBN2 SPTLC1P1 SPTLC2 SQSTM1 SRARP SRC SRCAP SRCAP-AS1
SRCIN1 SREBF1 SREK1 SRF SRFBP1 SRGAP1 SRGAP2 SRI SRM SRP14 SRP54 SRP72 SRP72P2 SRPK1 SRPK2 SRPRA SRRM3 SRRM4 SRSF1 SRSF11 SRSF4 SRSF5 SRXN1 SS18 SSBP1
SSC5D SSH1 SSR1 SSTR2 SSTR5 SSTR5-AS1 SSU72 SSU72-AS1 SSUH2 SSX2IP ST18 ST3GAL1 ST3GAL5 ST3GAL6 ST6GAL1 ST6GALNAC2 ST6GALNAC3 ST6GALNAC6 ST7L STAG1 STAG1-DT STAP2 STAR STARD10 STARD3NL
STARD4-AS1 STARD6 STARD9 STAT1 STAT3 STAT6 STAU1 STAU2-AS1 STC2 STEAP1 STEAP2 STEAP2-AS1 STIL STIM1 STIP1 STK10 STK17A STK17B STK25 STK32A STK35 STK36 STK38L STK40 STKLD1
STMN3 STN1 STOM STPG1 STRA6 STRADA STRADB STRN3 STT3B STUB1 STUB1-DT STUM STX10 STX16 STX16-NPEPL1 STX17 STX18 STX18-AS1 STX2 STX3 STX4 STXBP1 STXBP3 STXBP5L SUB1
SUCLA2 SUCLG2 SUCLG2-DT SUDS3 SUGP2 SUGT1 SUGT1-DT SULT1A1 SULT2A1 SULT2B1 SUMO1 SUN2 SUN3 SUPT3H SUPT4H1 SUSD2 SUZ12 SVBP SVIL SVIP SVOP SWSAP1 SYBU SYCE2 SYCE3
SYMPK SYN3 SYNCRIP SYNE1 SYNJ1 SYNJ2 SYNRG SYT17 SYT4 SYT8 SYTL1 TAB2 TAB3 TACC2 TACR1 TACR1-AS1 TADA2A TADA3 TAF1 TAF12 TAF15 TAF1B TAF1C TAF2 TAF6
TAF6L TAFA1 TAFA5 TAGLN3 TANGO6 TAOK1 TAOK3 TAP1 TAP2 TARS2 TARS3 TAS1R1 TASOR TASOR2 TAT-AS1 TATDN1 TATDN3 TAX1BP1 TAX1BP1-AS1 TBC1D1 TBC1D10B TBC1D13 TBC1D16 TBC1D19 TBC1D2
TBC1D22A TBC1D4 TBC1D5 TBC1D8 TBC1D9-AS1 TBC1D9B TBCB TBCCD1 TBCD TBCEL TBCK TBL1X TBL1XR1 TBL2 TBPL1 TBX6 TCAF1 TCAIM TCAM1P TCEA1 TCERG1 TCF12 TCF19 TCF3 TCF7
TCF7L2 TCFL5 TCIRG1 TCP11L1 TCP11L2 TCTN1 TCTN3 TDP1 TDRD3 TDRD7 TDRKH TDRKH-AS1 TEAD1 TEAD4 TECPR2 TEF TEN1-CDK3 TENM4 TENT2 TENT4A TENT4B TENT5B TEP1 TERF2 TESC
TET1 TEX10 TEX14 TEX2 TEX9 TF TFAM TFAP2A TFB1M TFCP2 TFE3 TFEB TFF1 TFPI TFRC TG TGDS TGFBI TGFBR2 TGFBR3 TGIF1 TGILR TGM2 TGM4 TGM5
TGOLN2 THADA THAP10 THAP4 THAP9-AS1 THNSL1 THOC5 THOC7 THSD4 THTPA THUMPD1 THUMPD2 THUMPD3-AS1 TIA1 TIAL1 TIAM1-AS1 TICRR TIFA TIGD1 TIGD2 TIMM10B TIMM13 TIMM17A TIMM21 TIMM22
TIMM23B TIMM50 TIMM9 TINAG TINAGL1 TIPARP TIPE1 TIPE2 TIRAP-AS1 TJAP1 TJP3 TK1 TK2 TKFC TKT TLCD1 TLCD3B TLDC2 TLE1 TLE1-DT TLE2 TLE3 TLE4 TLE5 TLE6
TLK1 TLK2 TLN1 TLR3 TLR5 TM2D3 TM4SF19-AS1 TM4SF4 TM4SF5 TM6SF1 TM7SF3 TMA16 TMBIM1 TMBIM4 TMBIM6 TMC6 TMC7 TMC8 TMCC1 TMCC2 TMCC3 TMCO2 TMCO6 TMED2 TMED3
TMED9 TMEFF2 TMEM101 TMEM102 TMEM120A TMEM123 TMEM123-DT TMEM126A TMEM127 TMEM132A TMEM134 TMEM135 TMEM138 TMEM139 TMEM140 TMEM14B TMEM14B-DT TMEM150B TMEM161A TMEM167B TMEM169 TMEM170A TMEM170B TMEM177 TMEM179B
TMEM182 TMEM183A TMEM184A TMEM186 TMEM192 TMEM203 TMEM208 TMEM220 TMEM221 TMEM234 TMEM243 TMEM245 TMEM248 TMEM25 TMEM255A TMEM259 TMEM263 TMEM267 TMEM268 TMEM30A-DT TMEM37 TMEM40 TMEM41B TMEM45A TMEM50B
TMEM51 TMEM51-AS1 TMEM59L TMEM62 TMEM63A TMEM64 TMEM82 TMEM87A TMEM87B TMEM9 TMEM91 TMEM98 TMOD2 TMPPE TMPRSS3 TMPRSS6 TMPRSS9 TMSB10 TMSB4Y TMTC2 TMUB2 TMX3 TNFAIP1 TNFAIP3 TNFAIP8
TNFRSF10B TNFRSF10B-AS1 TNFRSF10C TNFRSF19 TNFSF10 TNFSF4 TNKS2 TNKS2-DT TNNC1 TNNC2 TNNI3K TNPO1 TNPO2 TNPO3 TNRC18 TNRC6A TNRC6B TNRC6C TNRC6C-AS1 TNS1 TNS2 TNS2-AS1 TNS3 TOB1 TOB1-AS1
TOB2 TOGARAM2 TOLLIP TOM1 TOM1L1 TOMM20 TOMM22 TOMM34 TOMM40 TOMM5 TOMM70 TOP1MT TOPBP1 TOR1A TOR1AIP2 TOR2A TOR4A TOX2 TOX4 TP53 TP53BP1 TPD52L2 TPGS1 TPGS2 TPH2
TPI1P2 TPM1 TPM4 TPP2 TPRA1 TPRKB TPRN TPST1 TPST2 TPT1 TPX2 TRA2B TRABD TRADD TRAF2 TRAF7 TRAIP TRAK1 TRAK2 TRAM1 TRAPPC12 TRAPPC14 TRAPPC2B TRAPPC3 TRAPPC4
TRAPPC5 TRAPPC6B TRAPPC9 TRD-AS1 TREH TREX1 TRGV7 TRIAP1 TRIB1 TRIB3 TRIM15 TRIM24 TRIM26 TRIM3 TRIM32 TRIM41 TRIM44 TRIM46 TRIM47 TRIM50 TRIM59 TRIM62 TRIM7 TRIM74 TRIM8
TRIP12 TRIP4 TRIQK TRIR TRIT1 TRMT1 TRMT10B TRMT11 TRMT44 TRMT6 TRMT61A TRMT61B TRNAU1AP TRNP1 TROAP TRPM2 TRPM6 TRPM7 TRPV2 TRPV3 TRPV4 TRUB1 TSACC TSC1 TSC2
TSC22D1 TSC22D4 TSEN2 TSEN54 TSFM TSG101 TSGA10 TSKU TSKU-AS1 TSLIG3B TSLIG3C TSNAX TSNAX-DISC1 TSNAX-DT TSPAN1 TSPAN10 TSPAN18 TSPAN4 TSPEAR TSPEAR-AS1 TSPO TSPYL4 TSR3 TSSK3 TST
TSTD2 TTBK1 TTC14 TTC14-DT TTC21B TTC23 TTC23L TTC23L-AS1 TTC27 TTC28 TTC3 TTC36-AS1 TTC39A TTC39B TTC39C TTC7B-AS1 TTC9B TTC9C TTI2 TTLL1 TTLL11 TTLL12 TTLL13 TTLL4 TTLL6
TTR TTYH1 TUB TUBA1A TUBA1C TUBA3FP TUBE1 TUBGCP3 TUBGCP6 TUFM TUG1 TUT4 TVP23B TVP23C TVP23C-CDRT4 TXN TXNDC11 TXNDC12 TXNDC15 TXNDC9 TXNIP TXNL1 TXNRD1 TXNRD2 TYK2
TYMP TYW1 TYW3 TYW5 TZMP1 U2AF2 U2SURP U2SURP-AS1 U91324.1 UAP1 UBA1 UBA5 UBA52 UBA6 UBA6-DT UBALD1 UBAP1L UBAP2 UBAP2L UBASH3B UBC UBE2B UBE2D2 UBE2D3 UBE2E3
UBE2F UBE2F-SCLY UBE2I UBE2K UBE2L3 UBE2O UBE2Q1 UBE2Q2P13 UBE2Q2P6 UBE2S UBE2V1P4 UBE2V2 UBE2W UBE2Z UBE3D UBE4A UBE4B UBFD1 UBIAD1 UBL7 UBL7-DT UBOX5 UBQLN4 UBR1 UBR7
UBTD1 UBXN10-AS1 UBXN6 UBXN7-AS1 UBXN8 UCP2 UEVLD UFD1-AS1 UGDH UGDH-AS1 UGGT1 UGP2 UGT2A3 UGT2B10 UGT2B11-AS1 UGT2B7 UHRF1 UICLM UIMC1 ULK4 UMODL1 UNC13B UNC80 UNC93B1 UNG
UNK UPF1 UPP1 UPP2 UQCC6 UQCR10 UQCR11 UQCRC1 UQCRQ URB1 UROD USH1G USP10 USP2 USP2-AS1 USP20 USP22 USP27X USP27X-DT USP3 USP3-AS1 USP30 USP31 USP32 USP34
USP34-DT USP35 USP37 USP4 USP40 USP48 USP54 USPL1 UTP11 UTP4 UTP6 UTRN UTS2B UVRAG UVSSA UXS1 VAMP1 VARS1 VARS2 VASH2 VAT1 Vault-3 VAV1 VCAN VCPKMT
VDAC1 VEGFD VESTAR VEZF1 VGF VGLL4 VHL VILL VKORC1 VMP1 VNN3P VPS11 VPS13A VPS13C VPS16 VPS25 VPS26A VPS29 VPS33A VPS35L VPS36 VPS37B VPS37C VPS37D VPS50
VPS51 VPS52 VPS53 VPS72 VPS9D1 VRK2 VRK3 VSIG10 VSNL1 VSTM2L VTA1 VTN VTRNA1-1 VTRNA1-2 VTRNA1-3 VTRNA2-1 VWA7 VWA8-AS1 VWC2L WARS1 WASF2 WASF3 WASH2P WASHC2A WASHC2C
WASHC2FP WASHC5 WBP1 WBP11 WDFY1 WDHD1 WDPCP WDR11 WDR11-DT WDR13 WDR18 WDR19 WDR20 WDR24 WDR25 WDR26 WDR27 WDR31 WDR35 WDR35-DT WDR36 WDR38 WDR43 WDR59 WDR7
WDR74 WDR82 WDR87 WDR90 WDR93 WDSUB1 WEE2-AS1 WHAMM WIPI1 WIZ WNK4 WNT10A WNT2B WRAP53 WRNIP1 WSB1 WSB2 WTAP WTIP WWC1 WWC2 WWOX XBP1 XKR8 XKR9
XNDC1N XPC XPO1 XPO5 XPO6 XPOTP1 XRCC1 XRCC4 XRN1 XRRA1 XXYLT1 XYLB YAE1 YAE1-DT YAF2 YAP1 YARS1 YBX3 YDJC YEATS2 YEATS4 YIF1A YIF1B YJU2 YJU2B
YKT6 YLPM1 YME1L1 YOD1 YRDC YTHDC1 YTHDC2 YWHAE YWHAH Y_RNA Z82244.2 Z93930.2 Z93930.3 Z95114.4 Z99572.1 ZAP70 ZBBX ZBED5 ZBED5-AS1 ZBED8 ZBED8L ZBTB11-AS1 ZBTB12 ZBTB14 ZBTB20
ZBTB21 ZBTB34 ZBTB35 ZBTB38 ZBTB4 ZBTB40 ZBTB45 ZC3H11A ZC3H12A ZC3H13 ZC3H14 ZC3H3 ZC3H4 ZC3H7B ZC3HC1 ZCCHC10 ZCCHC2 ZCCHC4 ZCCHC7 ZCCHC8 ZCRB1 ZDHHC12 ZDHHC18 ZDHHC24 ZDHHC3
ZDHHC8BP ZEB1 ZEB1-AS1 ZEB2 ZEB2-AS1 ZER1 ZFAND2A ZFAND2B ZFAND4 ZFAND5 ZFAND6 ZFHX4 ZFP30 ZFP36 ZFP36L2 ZFP69B ZFP90 ZFPM2 ZFR ZFX ZFX-AS1 ZFYVE16 ZFYVE27 ZGPAT ZHX2
ZKSCAN2 ZKSCAN3 ZKSCAN4 ZKSCAN5 ZKSCAN8 ZMAT1 ZMAT3 ZMAT5 ZMIZ1-AS1 ZMPSTE24 ZMYM1 ZMYM4 ZMYND8 ZNF114 ZNF12 ZNF143 ZNF143-AS1 ZNF148 ZNF155 ZNF165 ZNF19 ZNF20 ZNF200 ZNF214 ZNF217
ZNF222 ZNF223 ZNF225 ZNF225-AS1 ZNF226 ZNF234 ZNF24 ZNF25 ZNF25-DT ZNF250 ZNF256 ZNF263 ZNF276 ZNF277 ZNF280D ZNF282 ZNF287 ZNF292 ZNF3 ZNF324 ZNF326 ZNF331 ZNF335 ZNF337 ZNF337-AS1
ZNF341 ZNF346 ZNF350 ZNF354B ZNF362 ZNF367 ZNF383 ZNF385A ZNF385C ZNF417 ZNF423 ZNF436 ZNF436-AS1 ZNF439 ZNF441 ZNF443 ZNF444 ZNF451 ZNF460 ZNF473 ZNF484 ZNF490 ZNF491 ZNF500 ZNF501
ZNF507 ZNF514 ZNF517 ZNF521 ZNF524 ZNF532 ZNF547 ZNF548 ZNF549 ZNF555 ZNF564 ZNF57 ZNF579 ZNF580 ZNF581 ZNF587B ZNF592 ZNF593 ZNF596 ZNF606 ZNF608 ZNF609 ZNF610 ZNF611 ZNF613
ZNF621 ZNF628 ZNF638 ZNF639 ZNF644 ZNF668 ZNF684 ZNF687 ZNF69 ZNF696 ZNF697 ZNF700 ZNF704 ZNF708 ZNF713 ZNF747 ZNF749 ZNF76 ZNF768 ZNF77 ZNF771 ZNF775 ZNF775-AS1 ZNF780A ZNF781
ZNF782 ZNF783 ZNF786 ZNF790 ZNF791 ZNF799 ZNF8 ZNF8-DT ZNF8-ERVK3-1 ZNF816 ZNF816-ZNF321P ZNF821 ZNF833P ZNF836 ZNF839 ZNF84 ZNF84-DT ZNF843 ZNF862 ZNG1F ZNHIT1 ZNHIT3 ZNHIT6 ZNRF1 ZNRF2
